wybutosine biosynthetic process
Schizosaccharomyces pombe, Gene Ontology annotations

The chemical reactions and pathways resulting in the formation of wybutosine, 3H-imidazo[1,2-alpha]purine-7-butanoic acid, 4,9-dihydro- alpha-[(methoxycarbonyl)amino]- 4,6-dimethyl-9-oxo- 3-beta-D-ribofuranosyl methyl ester, a modified nucleoside found in some tRNA molecules.

Identifier: GO:0031591
Synonyms: yW biosynthesis; yW biosynthetic process
Parent terms: is a tRNA modification; is a glycosyl compound biosynthetic process
Aspect: biological process
Evidence codes: IBA biological aspect of ancestor; IEA electronic annotation; ISO sequence orthology

Genes annotated directly (4):
- trm12 (tRNA 4-demethylwyosine alpha-amino-alpha-carboxypropyltransferase Trm12): involved in, IEA; IBA
- tyw3 (wybutosine biosynthesis protein Tyw3): involved in, ISO
- ppm2 (tRNA methyltransferase Ppm2): involved in, ISO
- tyw1 (wybutosine biosynthesis protein Tyw1): involved in, IBA
